GO term: VCP-NPL4-UFD1 AAA ATPase complex
Species: Saccharomyces cerevisiae S288C
Database: Gene Ontology annotations
Description: A multiprotein ATPase complex required for the efficient dislocation of ER-lumenal degradation substrates, and their subsequent proteolysis by the proteasome. In budding yeast, this complex includes Cdc48p, Npl4p and Ufd1p proteins. In mammals, this complex includes a hexamer of VCP/p97 (a cytosolic ATPase) and trimers of each of its cofactors UFD1L and NPL4 (NPLOC4) (e.g. a 6:3:3 stoichiometry).
Identifier: GO:0034098
Synonyms: p97-Ufd1-Npl4 complex
Parent terms: is a membrane protein complex; is a endoplasmic reticulum protein-containing complex; part of endoplasmic reticulum membrane
Aspect: cellular component
Evidence codes: IBA biological aspect of ancestor; IDA direct assay; IPI physical interaction

Genes annotated directly (3):
- NPL4 (nuclear protein localization protein 4): part of, IDA PMID:11598205; IDA PMID:11733065; IPI PMID:31249135; IBA
- UFD1 (polyubiquitin-binding protein UFD1): part of, IDA PMID:11598205; IDA PMID:11733065; IPI PMID:31249135; IBA
- CDC48 (AAA family ATPase CDC48): part of, IDA PMID:11598205; IDA PMID:11733065; IPI PMID:31249135; IBA
